protein neddylation
Danio rerio, Gene Ontology annotations

Covalent attachment of the ubiquitin-like protein NEDD8 (RUB1) to another protein.

Identifier: GO:0045116
Synonyms: RUB1-protein conjugation
Parent terms: is a protein modification by small protein conjugation
Aspect: biological process
Evidence codes: IBA biological aspect of ancestor; IEA electronic annotation; IMP mutant phenotype; ISS sequence or structural similarity

Genes annotated directly (5):
- ube2m (ubiquitin conjugating enzyme E2 M): involved in, IBA
- uba3 (ubiquitin-like modifier activating enzyme 3): involved in, IEA; IBA
- ube2f (ubiquitin-conjugating enzyme E2F (putative)): involved in, ISS; IBA; IEA
- nae1 (nedd8 activating enzyme E1 subunit 1): involved in, IEA; ISS
- nedd8 (NEDD8 ubiquitin like modifier): acts upstream of or within, IMP (has input ar) PMID:32978241 | involved in, IBA
